Organism: Drosophila melanogaster
Source: Alliance of Genome Resources disease annotations
Evidence codes: IEA electronic annotation

Associated genes (2):
- salr (spalt-related): implicated via orthology, IEA based on SALL4 (Hsa), Sall4 (Mmu)
- salm (spalt major): implicated via orthology, IEA based on SALL4 (Hsa), Sall4 (Mmu)

Disease: Duane-radial ray syndrome
A syndrome characterized by upper limb anomalies, ocular anomalies, and, in some cases, renal anomalies and that has material basis in heterozygous mutation in the SALL4 gene on chromosome 20q13.
Identifier: DOID:0060747
Synonyms: acro-renal-ocular syndrome; acrorenocular syndrome; DRRS; DR syndrome; Duane anomaly with radial abnormalities and deafness; Duane anomaly with radial ray abnormalities and deafness
Parent terms: is a autosomal dominant disease; is a syndrome; is a Eye Abnormalities
